Organism: Mus musculus
Source: miEAA, GO Annotations indirect mature

microRNAs (44):
- mmu-miR-1948-3p
- mmu-miR-129-2-3p
- mmu-miR-324-3p
- mmu-miR-30e-5p
- mmu-miR-1958
- mmu-miR-186-5p
- mmu-miR-136-5p
- mmu-miR-130a-3p
- mmu-miR-344e-3p
- mmu-miR-677-5p
- mmu-miR-205-5p
- mmu-miR-301b-3p
- mmu-miR-1896
- mmu-miR-3968
- mmu-miR-1199-5p
- mmu-miR-17-5p
- mmu-miR-590-3p
- mmu-miR-5107-5p
- mmu-miR-26a-5p
- mmu-miR-340-5p
- mmu-miR-149-5p
- mmu-miR-5101
- mmu-miR-344d-3p
- mmu-miR-3085-3p
- mmu-miR-3098-5p
- mmu-miR-181a-5p
- mmu-miR-377-3p
- mmu-miR-129-5p
- mmu-miR-362-5p
- mmu-miR-712-5p
- mmu-miR-301a-3p
- mmu-miR-19b-3p
- mmu-miR-450b-3p
- mmu-miR-452-3p
- mmu-miR-129-1-3p
- mmu-miR-3064-5p
- mmu-miR-3061-5p
- mmu-miR-410-3p
- mmu-miR-9-5p
- mmu-miR-24-3p
- mmu-miR-3100-5p
- mmu-miR-721
- mmu-miR-223-3p
- mmu-miR-130b-3p

microRNA set: exit from mitosis (GO:0010458)
